GO term: gluconokinase activity
Species: Aspergillus nidulans FGSC A4
Database: Gene Ontology annotations
Description: Catalysis of the reaction: D-gluconate + ATP = 6-phospho-D-gluconate + ADP + 2 H+.
Identifier: GO:0046316
Parent terms: is a kinase activity; is a phosphotransferase activity, alcohol group as acceptor
Aspect: molecular function
Evidence codes: IBA biological aspect of ancestor; IEA electronic annotation

Genes annotated directly (2):
- ANIA_01680 (uncharacterized protein): enables, IEA
- ANIA_03641 (gluconokinase gukA): enables, IBA; IEA
